GBX1 (gastrulation brain homeobox 1)
Homo sapiens, ChEA3 tissue library, adipose

Content: genes co-expressed with the factor in samples of this tissue

Co-expressed genes (300):
NPBWR1, DSCR4, SPANXD, GAGE13, GAGE2E, GAGE12J, MAGEA2B, SPANXB1, RP11-167P23.2, CSAG2, GAGE2A, IGHV7-40, MGAT5B, PAGE1, GAGE12C, GAGE12D, SPANXA1, SPANXA2, SPANXC, MAGEA1, COLEC10, RXFP3, CT45A3, GAGE12F, GAGE12G,
CT45A1, MAGEA6, IGHVII-44-2, TSPY5P, MCIDAS, MAGEC2, TYRP1, FOXR2, AC103563.3, COX6CP13, NEFH, DRD2, IGHVII-33-1, MAGEA12, TUBA3C, FAM133A, CSAG1, TGM2, MAGEA3, CT47A7, MEIOB, PRAME, NPTX1, IGHV3-36, MAGEA11,
CT83, TUFMP1, IGHVIII-38-1, GAGE1, CTD-2134P3.2, RP11-215A19.2, CT45A10, TRPA1, PKM, RHOBTB3, RP11-114H23.3, KRT81, NKX2-6, L1CAM, MAGEC1, CYP26A1, CEACAM18, PASD1, ESX1, DSCR8, DNER, RP11-570J4.1, STMN3, RP11-402P6.12, MAGEA10,
PRDM13, MDK, CSAG4, TPTE, RP11-408E5.4, NPY, VENTXP5, HOMER2P1, TMEM82, CT45A5, HTR7, C1QL1, RP1-273G13.2, TP53TG3C, TEX13C, TDRD9, SLC27A6, CD44, GAGE10, CIMIP2C, RP11-811I15.1, GTSF1, LHX1, AC005336.5, CH17-53B9.2,
CYP2S1, MRPL45P1, SSX6P, TFAP2A, UGT3A2, SAGE1, NLRP4, NKX2-4, KIF20A, DUX4L35, EN2, PLEKHG4B, GAPDHP14, MAGEA2, NR1H4, PIEZO2, LYPD6B, IGHV3-47, TUBB, ITGA3, SLC25A24P2, MAP3K9, GBX2, MED15P6, CCNB1,
CCNJL, SNRPCP14, OR52E6, RP11-411G2.1, SFRP1, CFHR4, XAGE1A, FAM8A2P, ETV4, DEPDC1B, AC103563.4, ADGRE1, FTLP12, ENPP7, CDC25C, EEF1A2, ENO1, RP11-313M3.1, MAP7D2, TOP2A, HS6ST3, FBXL21P, AHCYP8, RP11-540B6.3, HTR2C,
LZTS1, LMNB1, ACY3, TOX2, ADRA1D, BAGE5, GABRA2, AC133551.1, APOBEC3B, KRT8P7, CFAP77, ABCC4, SEPTIN4, GINS1, GAGE12H, KIF4A, TPX2, STRA6, CTD-2545M3.6, CACNG6, TERT, NF1P10, KRT86, SYNGR3, KRT18P58,
RP11-341D18.2, IGSF3, CH17-60O17.1, C1QL4, GDF1, RMI2, ALX4, HSP90AB1, CXorf49, CXorf49B, RPRML, NXF2B, MYBL2, AC103563.2, ARL14EPL, SSX9P, RPS6P8, GABRA3, QRFPR, CBX2, LL0XNC01-116E7.4, OSMR, HOXC13, AP003385.2, TNFSF11,
CELSR1, CDCA5, ITGA2, UBE2C, CACNG4, CT55, DIAPH3, HJURP, NECTIN1, IGHV3-38, FAM169A, DLK1, RP11-462H3.2, SACK1D, FOXRED2, SPMIP9, DLL3, RP11-298A10.1, SSU72P1, RP11-540B6.2, FLNA, IGHV3-41, TEX19, TAS2R38, TEX15,
CPA4, TK1, CCNB2, XAGE2, NCAPD3, SLC45A2, ESPL1, DHDH, OOEP, GPR19, NBPF6, RIBC2, CACNG7, RP3-407E4.4, MYPN, PDZD4, SCG2, APOBEC3F, F12, ANLN, DLK2, HPCAL1, PLK1, RP11-368M16.10, KCNH3,
IGHV3-35, TIMELESS, MAGEA5P, BAGE2, RP11-374M1.10, SIGLEC28P, CTB-60B18.23, KIFC1, RDM1, ACRV1, B3GNT3, DGAT2L7P, FOXM1, CLPSL2, HS6ST2, CSAG3, CCNA1, ASF1B, CENPH, PPM1E, RNASEH1P1, CH17-60O17.11, IGHVII-44-2D, RP11-370I10.4, FANCI,
NCAPD2, NOX3, CDC6, ELOVL2, PTTG1, TRIP13, RP11-536C10.21, EPOP, MIA, HYOU1, PDLIM1P3, CCNO, ENTPD8, AC005102.1, H2AZP5, ZNF887P, RP11-63K6.5, OR51B4, CTD-3187F8.12, TNIK, RP11-341D18.6, HOXD13, FOXF1, AC104389.31, DUXAP2
